2-CHLOROADENOSINE
Homo sapiens, DGIdb

Targets (11):
- HIF1A (hypoxia inducible factor 1 subunit alpha): DTC
- TP53 (tumor protein p53): DTC
- ADORA1 (adenosine A1 receptor): agonist; GuideToPharmacology
- ADORA2B (adenosine A2b receptor): agonist; GuideToPharmacology
- RXFP1 (relaxin family peptide receptor 1): DTC
- ADORA2A (adenosine A2a receptor): agonist; GuideToPharmacology
- SLC5A7 (solute carrier family 5 member 7): DTC
- IDH1 (isocitrate dehydrogenase (NADP(+)) 1): DTC
- AVPR1B (arginine vasopressin receptor 1B): DTC
- MAPK1 (mitogen-activated protein kinase 1): DTC
- RXFP2 (relaxin family peptide receptor 2): DTC
